Organism: Gallus gallus
Source: Gene Ontology annotations
Aspect: biological process
Evidence codes: IBA biological aspect of ancestor; IEA electronic annotation

Genes annotated directly (1):
- GNPTAB (N-acetylglucosamine-1-phosphate transferase alpha and beta subunits): involved in, IBA; IEA

GO term: N-glycan processing to lysosome
The modification of high-mannose N-glycans by UDP-N-acetylglucosamine-lysosomal-enzyme N-acetylglucosaminephosphotransferase and the subsequent removal of the N-acetylglucosamine residues yielding mannose-6-P that occurs in the ER-Golgi apparatus to N-glycans destined for the lysosome.
Identifier: GO:0016256
Parent terms: is a N-glycan processing; part of protein targeting to lysosome
